# sulfurtransferase activity

Organism: Homo sapiens
Source: Harmonizome dataset GO Molecular Function Annotations 2015
Set type: molecular function

Catalysis of the transfer of sulfur atoms from one compound (donor) to another (acceptor). (Gene Ontology, GO_0016783)

Genes (8):
MOCS2, LIAS, MPST, NFS1, URM1, TRMU, MOCS3, TST

Link: http://amigo.geneontology.org/amigo/term/GO:0016783
